Organism: Drosophila melanogaster
Source: Alliance of Genome Resources disease annotations
Evidence codes: IEA electronic annotation

Associated genes (2):
- Myd88 (Myd88): implicated via orthology, IEA based on MYD88 (Hsa)
- Btk (Bruton tyrosine kinase): implicated via orthology, IEA based on BTK (Hsa)

Disease: central nervous system lymphoma
A hematologic cancer that has material basis in lymphoma located in central nervous system.
Identifier: DOID:3234
Synonyms: microglioma; PCNSL; primary central nervous system lymphoma; primary CNS lymphoma
Parent terms: is a lymphoma; is a central nervous system hematologic cancer
